Organism: Sus scrofa
Source: Gene Ontology annotations
Aspect: biological process
Evidence codes: IEA electronic annotation

Genes annotated directly (1):
- RAB17 (RAB17, member RAS oncogene family): involved in, IEA

GO term: immunoglobulin transcytosis in epithelial cells mediated by polymeric immunoglobulin receptor
The process of transporting polymeric IgA and polymeric IgM immunoglobulin, via transcytosis mediated by the polymeric immunoglobulin receptor (pIgR), from the basolateral surface to apical surface of an epithelial cell. At the apical surface the immunoglobulin binding portion of the pIgRis cleaved and remains bound to the transported immunoglobulin as secretory component (SC). The same process is used for the transport and excretion of IgA immune complexes to the luminal surface of the mucosa.
Identifier: GO:0002415
Synonyms: antibody transcytosis mediated by pIgR; immunoglobulin transcytosis mediated by pIgR
Parent terms: is a immunoglobulin transcytosis in epithelial cells; part of mucosal immune response
